Relations of Homo sapiens SUMO4 in MSigDB transcription factor motif sets, through Pathway Commons

SUMO4 has its expression controlled by AR; ATF1; BPTF; CDX2; FOXQ1; MAFG; NFE2L1; REPIN1; STAT5A; TEF; TP53.